Organism: Mus musculus
Source: Mouse Genome Informatics, Mammalian Phenotype annotations of single-gene genotypes

Genes whose perturbation gives this phenotype (3):
- Brca1 (breast cancer 1, early onset): Brca1<tm1Rfo>/Brca1<tm1Rfo> PMID:11420664
- Tbx6 (T-box 6): Tbx6<tm1Pa>/Tbx6<tm1Pa> PMID:9490412
- Msgn1 (mesogenin 1): Msgn1<tm1Wb>/Msgn1<tm1Wb> PMID:11124811

Phenotype: enlarged tail bud
increased size or area of the primordial region of the embryo that arises to form the tail of the adult
Identifier: MP:0003401
Synonyms: increased tail bud size
Parent terms: is a abnormal tail bud morphology
